Organism: Homo sapiens
Source: GeneSigDB
Tissue: Leukemia
Study organism: Human
Platform: affy_U133Plus2
Source paper: PMID 20418243, SuppTable1c1

Genes (27):
- ELOVL5 (ELOVL fatty acid elongase 5)
- CD2 (CD2 molecule)
- CD84 (CD84 molecule)
- KCNAB2 (potassium voltage-gated channel subfamily A regulatory beta subunit 2)
- TRIM59 (tripartite motif containing 59)
- AC093734.1
- CHFR (checkpoint with forkhead and ring finger domains)
- PTTG1IP (PTTG1 interacting protein)
- AE000661.28
- CUX1 (cut like homeobox 1)
- PEX5 (peroxisomal biogenesis factor 5)
- NKX3-1 (NK3 homeobox 1)
- GTF3C5 (general transcription factor IIIC subunit 5)
- JPT1 (Jupiter microtubule associated homolog 1)
- TMSB15A (thymosin beta 15A)
- RUNX1 (RUNX family transcription factor 1)
- NOL11 (nucleolar protein 11)
- LCK (LCK proto-oncogene, Src family tyrosine kinase)
- MTURN (maturin, neural progenitor differentiation regulator homolog)
- BTG3 (BTG anti-proliferation factor 3)
- PACS2 (phosphofurin acidic cluster sorting protein 2)
- SNHG15 (small nucleolar RNA host gene 15)
- BEX2 (brain expressed X-linked 2)
- SETD2 (SET domain containing 2, histone lysine methyltransferase)
- FAM110C (family with sequence similarity 110 member C)
- C5orf24 (chromosome 5 open reading frame 24)
- GPR137B (G protein-coupled receptor 137B)

Signature: Leukemia_Chiaretti10_33genes
Supplemental Table1c: Differentially expressed genes between high in SIL/TAL patients Only genes with a fc >1.5 in both comparison and expression >300 in at least one group are reported.
